# cation binding

Organism: Candida tropicalis MYA-3404
Source: Gene Ontology annotations
Aspect: molecular function
Further genes annotated only to more specific terms: 526
Evidence codes: IEA electronic annotation

Binding to a cation, a charged atom or group of atoms with a net positive charge.

Genes annotated directly: enables, IEA (28):
- CHT1 (Cht1p)
- MP65 (putative family 17 glucosidase)
- CTRG_00832 (uncharacterized protein)
- CHT2 (GPI-linked chitinase CHT2)
- CHT3 (Cht3p)
- PHR2 (1,3-beta-glucanosyltransferase)
- PGA5 (1,3-beta-glucanosyltransferase)
- PGA4 (1,3-beta-glucanosyltransferase)
- CTRG_04659 (uncharacterized protein)
- CTRG_06079 (alpha-glucosidase)
- GDB1 (bifunctional 4-alpha-glucanotransferase/amylo-alpha-1,6-glucosidase)
- GLC3 (1,4-alpha-glucan branching enzyme)
- CTRG_06101 (alpha-glucosidase)
- MAL2 (oligo-1,6-glucosidase IMA1)
- CTRG_04304 (glycoside hydrolase family 5 protein)
- CTRG_06099 (glycoside hydrolase family 13 protein)
- CTRG_03682 (17-beta-hydroxysteroid dehydrogenase-like protein)
- CTRG_06142 (hydrolase)
- PHR1 (Phr1p)
- HEX1 (Hex1p)
- EXG2 (glucan exo-1,3-beta-glucosidase)
- PHR3 (1,3-beta-glucanosyltransferase)
- BGL2 (glucan 1,3-beta-glucosidase)
- CTRG_00031 (uncharacterized protein)
- CHT4 (putative chitinase)
- CTRG_06083 (alpha-glucosidase)
- SPR1 (Spr1p)
- XOG1 (glucan 1,3-beta-glucosidase)

Identifier: GO:0043169
Parent terms: is a ion binding
Child terms with annotated genes: AMP binding (2); thiamine pyrophosphate binding (6); metal ion binding (522); serine binding (1)
